regulation of heart contraction (GO:0008016)
Homo sapiens, miEAA, GO Annotations mature

microRNAs (1):
hsa-miR-92a-3p
